GO term: regulation of amyloid precursor protein biosynthetic process
Species: Xenopus tropicalis
Database: Gene Ontology annotations
Description: Any process that modulates the frequency, rate or extent of the chemical reactions and pathways resulting in the formation of amyloid precursor protein (APP), the precursor of amyloid-beta.
Identifier: GO:0042984
Synonyms: regulation of amyloid precursor protein anabolism; regulation of amyloid precursor protein biosynthesis; regulation of amyloid precursor protein formation; regulation of amyloid precursor protein synthesis; regulation of APP biosynthesis; regulation of APP biosynthetic process
Parent terms: is a regulation of glycoprotein biosynthetic process
Regulates: regulates amyloid precursor protein biosynthetic process
Child terms with annotated genes: negative regulation of amyloid precursor protein biosynthetic process (1)
Aspect: biological process
Evidence codes: IBA biological aspect of ancestor

Genes annotated directly (3):
- necab2 (N-terminal EF-hand calcium binding protein 2): involved in, IBA
- necab1 (N-terminal EF-hand calcium binding protein 1): involved in, IBA
- necab3 (N-terminal EF-hand calcium binding protein 3): involved in, IBA

Further genes annotated to more specific terms (1):
- itm2b (integral membrane protein 2B)
